microRNA: hsa-miR-708-5p
Species: Homo sapiens
Database: DIANA-TarBase v9

Targets supported by HITS-CLIP (1813):
USP36, INMT-MINDY4, KDM2B, SLC17A7, STAT5B, MAP4K3, LRIG2, KDM5C, CDC42, CLIP1, GABBR1, NCOA1, SHISA5, COL16A1, RBM17, RAE1, MEGF11, PHF13, CNTNAP2, SCAMP1, NTRK2, GBE1, MTUS2, DDX39A, PRUNE2,
MMAA, NRXN2, AMBRA1, PXK, TIAM2, AATF, TMEM101, SLC25A4, POT1, GUSB, SYNPO2, CUZD1, DCUN1D2, ABL1, XPO7, H2AC6, MBOAT2, TET3, LRRC4, PSMD12, YY1AP1, FBN1, RFC3, NOLC1, YWHAB,
GABRB2, WDR47, EPHA4, PCDH18, TCOF1, PIAS1, VAPB, ASB1, WTAP, IRF2BP1, ZFR, HTATIP2, HNRNPA3, KAT6A, ENSG00000283321, ATP6V1G2, TMEM106C, CABP1, ARL2-SNX15, PPP1R12A, MYO6, TMEM131L, EYA3, ZNF384, GALNT6,
PPT1, ITPR1, MROH7-TTC4, NUP214, NUMA1, MARK3, ETS1, STK39, FLII, SRCAP, CYB5D1, CBX2, PPP6R2, CUTA, ZBTB4, ACO2, MAST1, POM121C, RGS4, TENM3, PLAG1, KDM3B, SGTB, BICRA, ARHGAP21,
JUND, RARG, CHD8, L3MBTL2, ATP1A1, DCP1B, MAP2, AP2M1, NLGN4X, DHX9, SERBP1, SERPINF1, ZDHHC23, RAB12, NT5DC1, YTHDF3, MPL, SIX4, RAD54L2, SMAP1, ZNF516, TCF25, FARP1, HIRA, SPTBN2,
LNPK, CHTF8, ECT2, DARS2, MARCHF6, ZCRB1, DICER1, ZNF385B, PRPF8, ATP2A2, UBE2Q1, CPEB4, PLXNA3, UBR2, TNRC18, VWDE, LRP1, PES1, H2AC8, PRDX5, FBXL18, ALG8, ENSG00000285130, RBFOX1, NDUFS1,
PIK3CB, RNF146, PLXNA1, SALL1, NCOA4, PRDX3, RAPGEF4, CSTF3, C22orf39, ADCK1, ZMYM2, CCT7, NCOA5, ENSG00000256646, SEPTIN7, KANSL1, SMIM12, RGS7BP, ANKRD12, MECOM, DENND5A, TAOK2, ANP32B, HAPSTR2, ARL2BP,
MBD2, TATDN2, ATG2B, SEMA7A, RNF214, SLC5A6, TXLNA, APBB2, BLTP3A, RUSF1, WNK1, MTMR3, BCL7A, ABCD2, CETN2, CDC50B, YLPM1, SENP7, SREK1, ZFHX2, NR2C2, ARHGAP23, SPOPL, LTBP3, MKRN2,
LIFR, ARPC4, VPS28, SERTM1, HMGN4, CIT, PTPN23, SND1, HBP1, FHL1, INO80E, OTULIN, RUFY3, CRNKL1, INTU, NRF1, VPS13A, BANF1, VPS39, AMOT, PDS5A, AP4E1, ERAL1, UBA2, SRGAP1,
TAF1, MEF2A, HELZ, PIGS, BLOC1S2, H1-3, BRD4, LYN, NECAB1, USP24, FADS3, TOM1L1, FRY, CKAP5, ADAMTS19, ENSG00000285837, SIRT1, GDF11, PLK2, NCOA3, SLC4A7, TANGO6, SYT11, DLST, USP37,
PPP1R16B, TMEM200A, NFASC, SEPSECS, BBX, RTL5, LARGE1, ELMO1, CNP, SRPK2, UBAP2L, ARHGDIB, NUDT3, ARFIP1, ENSG00000268083, IPO9, GLCCI1, TTBK2, ZNF292, APC, ERO1A, AP2B1, RANBP2, OPA1, TANC2,
CREBBP, NALF1, CSTF2T, PAIP1, AP3D1, SNX29, PCID2, ZKSCAN1, NIPSNAP1, ZMAT2, PSMA2, LARGE2, FGFR2, NDUFA9, ACBD3, VPS41, IQGAP1, SEC31A, DIPK2B, DPH2, GABPB1, CPSF1, FOCAD, RNF217, ENSG00000261915,
LARP4B, TNKS, EXOC2, SNX5, FOXG1, KLF12, GSK3B, EIF5B, SPTSSB, UBR3, KMT5B, ZBTB39, SEC24B, QKI, DENND1A, DAGLA, YIPF3, HIPK2, MRPS35, CACNG3, HNRNPL, MAP3K20, DIXDC1, RAPGEF2, KCNG1,
EDC4, NUP58, EIF3C, MAP1LC3B2, CHIC1, ALDH6A1, CA12, SMIM13, DSP, COL6A3, TSPAN3, CDH2, ROCK2, C4B, NCALD, SELENOP, CNTN1, RBM26, UBXN4, TAFA2, TRIO, GPHN, CRLS1, EPHA6, DISP2,
TXNIP, TKFC, NF1, ZNF503, INTS4, TPCN2, HLCS, PEX1, UTP11, ORMDL1, ISOC1, LRRC41, H3C3, OSBPL1A, RSBN1L, RAD23B, ITPR2, EGFR, MLLT3, ATG4B, MED13L, PABPC1, ENSG00000286235, CALM1, INPP4B,
CEP192, SMARCC2, TNRC6C, MYOM1, MARK4, SLC7A2, ENSG00000285953, DTNA, SLMAP, MAPK8IP2, SLC4A4, CDK12, TMEM135, MAPRE1, NACC1, AKAP9, TBC1D1, UVSSA, TACSTD2, CALM3, FAM13B, BAZ1B, LRIG1, BNIP2, CSTF2,
ADGRL1, HMBOX1, TRPM7, NCOA6, PIGM, DOCK7, DACH1, PRKACA, ATP1B2, CMSS1, RMND5B, DAPK1, VPS13B, SRSF5, LRPPRC, KDM2A, HECTD4, NUMBL, MYO10, HEATR1, SLC39A6, GGA2, OSBPL6, PDCD2, JADE2,
DDX54, SDC4, HIP1R, ACSL6, TLN1, DNM3, LAMC1, CLIP3, PIGZ, DCP1A, TCEAL1, NAPB, H1-5, SMARCA5, ENSG00000272741, GABRG1, WWP1, CAMKK2, SEZ6, UVRAG, PRRC2A, SEPHS1, KIDINS220, SHROOM2, NUFIP2,
TMED10, NEDD4L, CDC25B, EEIG1, NVL, ENSG00000284431, PAPOLA, GSK3A, SEZ6L2, SUPT16H, SORBS2, PKP3, WNT3, LTAP1, DBT, GIGYF2, ATF7IP, RASGEF1C, TIMM23, HDAC9, DNMT3A, IGF2R, PACSIN1, SIPA1L1, CCT8,
NFIB, HERC1, MAP2K6, ATP2B2, MAFF, ARFIP2, TENM4, H2BC7, SMIM14, CASP7, SBF2, RFX3, DNAJA4, HAUS3, PIGV, SCAF8, HIC1, PCF11, RASGRF2, AMER1, CALU, KIAA1217, USP9Y, HUWE1, MATR3,
MBTD1, VPS8, SNIP1, NET1, SCN2A, SPCS3, HIVEP2, ARL2, DSEL, ATP5F1A, CSF1, TRAK2, TFDP2, IGF1R, NSG1, YTHDC2, ARID1A, RBM22, SNX13, ARPC4-TTLL3, AKIRIN2, LRBA, APP, AIMP1, GOLGB1,
NOTCH3, WDTC1, PTPN5, TMEM59, ENSG00000259522, VARS1, SCAMP5, RPS6KA2, FCHSD2, PHF12, ANP32E, FGF1, UBQLN1, MKLN1, NUP43, ZBED6, TRMT5, DVL3, OGFRL1, FMNL2, SATB2, PKN2, BIRC6, TMEM184B, CLUH,
NALCN, SLC6A1, SIN3B, DCAF12, SOD2, LRP1B, GPR158, PDCD6IP, TGS1, CTDSP2, MAST3, ENSG00000289694, KLF3, COBLL1, NSMF, DOCK3, IPO5, IFT81, UNC80, IGFBP5, ABCA5, SLC26A2, UBXN6, VAMP1, ARNT2,
XBP1, SPEN, ATRNL1, TMEM276-ZFTRAF1, PEG10, MAPK14, SMCHD1, PAM, PLXNB2, ZFHX4, GPAT4, RAP1GDS1, KTN1, PI4KA, TUBA8, ARB2A, CANX, PPP4R2, USP19, UBTD2, XPR1, PKNOX2, LEMD3, ATPAF1, MAG,
CORO1C, DCTN2, SYNJ1, N4BP2L1, TJP1, NLE1, POLR3C, CCNL2, H2AC21, FIP1L1, GRB10, CYFIP2, PPP1R13B, CCNY, CWC25, ABCA3, MOB4, SPOCK2, NXPH2, CSRNP3, JARID2, ALAS1, SPON1, DOCK9, ATXN1,
NAV1, KAT8, MTCL2, H2BC13, DPAGT1, ENSG00000285708, DIP2B, SDHC, PDLIM1, KAT14, BMPR2, HSPA4L, PRR12, COPG2, DDX21, SSR3, ENSG00000287725, DCHS1, EIF3G, ZNF652, TMEM237, PALM2AKAP2, RNF145, EIF4G3, MYCBP2,
RUSC1, DDX18, USP8, ZFHX3, MORF4L1, MAST4, ABCC1, KCNJ3, ANKHD1-EIF4EBP3, BTBD8, HSPA4, CNOT8, HM13, PCDH11X, KCNA1, SF3B6, FAU, KPNB1, SCN1A, GNB2, ATP6V0B, FRYL, CEP85L, MGAT4B, BLTP2,
MALT1, CLSTN3, MYC, MBD5, PNN, SETX, SET, HTT, ANGPT2, CDK5RAP2, DOCK10, RLIM, KARS1, DNAH7, SKI, MYOC, MFSD6, YME1L1, FAT1, ENTREP3, MED12, H2AC20, PLPPR4, CPD, EIF3CL,
H2AC4, JPH1, YWHAH, CSTF1, MPC2, TFDP1, RAPGEF1, KANSL1L, DERL2, ADAM22, CDH20, GRM3, HNRNPA2B1, TLN2, HINT3, RADIL, ANKRD17, CRBN, KCNJ9, ENSG00000257921, YES1, MAN1B1, XPO1, MACF1, HDHD2,
TMEM138, TMEM198, CEP76, DAAM2, RPL4, MIA3, MAP3K4, KLHL18, GON4L, SPARCL1, PIK3R1, TTC4, MEIS1, EIF3H, RGS10, IARS1, ALS2, FGFR1OP2, CUL3, FBXO5, GNB4, ATG2A, CHD9, UBE2Z, STRBP,
WASF1, NDRG2, ABT1, OGFOD1, ENSG00000251537, FOXP1, LSM8, NIPSNAP2, RAB2B, JADE1, LRRC8D, CDS2, DCUN1D5, CLASP2, PHYKPL, SMAD4, UBE4A, BAMBI, COL6A2, ABI1, ANKHD1, SEC61A1, TMOD1, PCBP1, PRKDC,
IL17RD, NKIRAS1, MTUS1, AP3B1, E2F3, RPL35A, ZDHHC3, DSCAM, SRRM4, DNAJA2, MBNL1, SMG7, EXOC4, PAWR, GPX3, ENSG00000285779, RANBP6, KIF1B, RORA, SPAST, CEP350, MSX1, NFIA, MADD, CPSF6,
KCNK3, SYT4, NUP88, POU3F3, RMC1, PRKRA, EFTUD2, EXT2, NKTR, GPATCH8, TMEM121, SFMBT1, SETBP1, ADNP2, ZER1, USP51, ASTN1, TAB1, MCM4, FTSJ1, SYN2, SPRED1, PNISR, ATRX, TBC1D9B,
LARP7, ANKIB1, TMEM150C, DMXL2, ASCC3, STRAP, RND1, KCNIP4, C6orf62, ENSG00000290263, GMPR, MEST, CIAO3, EDIL3, H2BC9, PSME4, UBE2B, MMP16, RIMS2, FAM168A, SCN8A, LANCL1, OSBPL2, CDAN1, EP300,
MTDH, ORMDL2, ACTN4, DFFA, NSD3, MON2, BMP7, GREB1, CYLD, SERPINI1, ABHD2, BCLAF1, SLC25A13, PIK3IP1, ENSG00000272410, TTYH2, SIN3A, NFAT5, SLIT1, BAG6, BRCA2, ZNF385A, DDX60L, ELAVL3, FAM193B,
UCK2, MRPL44, GET3, PHF21A, FAHD2B, ATP5PO, ADGRV1, TES, STK24, ATP1A3, ZC3H7B, CHL1, GNE, DEDD, HOOK1, NSMCE4A, PRX, MAP1A, CSMD2, LCP1, ZGPAT, TOMM70, EXOC6B, FAT4, KBTBD4,
SYNE2, STT3B, PTPRR, AR, NLRC4, UNC5D, PRPSAP2, ADAT1, UBR1, CTDNEP1, GALNT1, RNF26, ARHGAP35, PLA2G6, SCYL2, GARRE1, C1S, FOXJ3, MTPN, RXRB, ANXA11, GMCL1, ATP6V1G2-DDX39B, MEX3A, TENT4A,
CD47, MED23, TRAF6, YBX3, WSB2, EPHB1, RAB3B, TMEM165, RBBP5, CASC3, DOT1L, CRTC3, STAG1, ZC3H6, PHC1, BBS7, INO80D, PAN2, ENSG00000250424, RCN2, ENSG00000249209, SOX11, IGSF3, SYMPK, CELF1,
FAM168B, DXO, EHBP1, INTS5, BAZ2B, LMNB1, CALB2, LDLRAD4, KIF16B, SNAP91, H3C4, ARHGEF9, ASCC2, DLG3, PDCD4, XPO6, EFNA5, ASB3, ZNF770, DST, TUT4, EIF2AK4, GABPB2, ESYT2, PICALM,
EIF5, NBEAL1, LSR, LTBP4, TRIM16, CSNK1G1, ZNF844, BRF2, PPARD, RAB8B, INPP4A, SPG11, PALLD, AFDN, RINT1, ARSL, DGKG, HNRNPH2, BCORL1, TPM4, FBRS, SLC39A1, PTPRK, ELF3, E2F7,
SAMHD1, STIM1, PPP1R15B, SLC2A1, CLU, PANX2, ENSG00000289690, RGS3, KAT6B, DNAJB14, TSFM, APPL1, PSMB4, ZNF687, USP22, RCC2, KHDC4, HSPH1, ZBTB1, JUP, DYNLL2, DCAF1, RAB3GAP2, EIF2S3, SUSD6,
SCP2, DELE1, AP3M1, NISCH, ITPR3, OSBPL11, KIF13B, TRAF3IP2, CHPT1, TAB3, FBXW8, DEF8, PIGO, FARS2, SEH1L, QRSL1, EXOC5, ARPP21, ZFTRAF1, GAP43, MAPK1, PCYOX1L, PRP4K, EGR3, HMGB2,
BCL2L1, SOCS4, WASHC3, RSF1, RBSN, AAK1, SEC24C, CHST15, CBX5, NOB1, TUBGCP4, RABGAP1, PCM1, PLEC, PRR14L, ATP1B3, REXO2, HNRNPK, AHDC1, ARSB, MYO1C, PDLIM5, EIF3J, MYL6B, TMCO6,
RALY, CDH7, COQ3, FAM135A, CNOT1, ZNF142, IQCJ-SCHIP1, VWA5B2, CALR, FERMT1, MRTFA, POLR1F, ATR, GOLGA3, AMPH, LRIF1, TIAM1, MSI2, ITGB3, HNRNPA0, SCG5, PRKCI, PHF10, ETV1, FOXP4,
CAND1, IRF2BP2, TXNDC15, SNRNP200, RNF213, ADSL, ERBIN, DBNL, ENSG00000282988, SLC35E1, CUX1, SOWAHB, CNEP1R1, STK36, SSRP1, ANP32A, MTMR4, TTLL5, SLC66A2, DYNC1LI1, GLIS2, PLS3, NAMPT, SLC6A14, MAPK4,
LYSMD1, SUDS3, SQLE, SSBP3, ADNP, SLC25A20, ABHD8, TMOD3, SMAD1, RPS6KA6, CNPY3, TGFBRAP1, AUP1, COPB2, AGFG2, BAZ2A, TRPS1, MYLK, THAP2, ACER2, FARSA, MROH1, CDKN2AIP, SESN3, FGF13,
PSIP1, VPS50, H2BC8, KLHDC2, ATP2B3, C2CD3, RMI1, ADAMTS5, DHX57, EVA1C, TRHDE, SLC31A1, SPTBN1, INPP5J, MRFAP1, VPS18, ZNF280C, RANBP17, ARHGAP32, CBLB, ARL8B, SETD1A, GPR176, ATXN2, SOCS1,
PHAF1, NDEL1, UGCG, SH2B1, VCPKMT, FBXO44, FAIM2, CEMIP2, RIMS3, ZC3H18, BPTF, TTN, CDK14, PMPCB, RASA1, LEMD2, PDLIM2, CRYZL1, GAL3ST4, JAGN1, KIF11, PUM1, CHD3, RELCH, DPY19L1,
VMA12, LZIC, PPDPF, YPEL2, CEP78, RBM41, HSPA9, CLIP2, KIF3B, SH3PXD2A, MAPT, HNRNPUL2-BSCL2, SLC7A5, HIPK1, SYT7, UBE2J1, ENSG00000255639, EPHA7, PATZ1, TP53, COPS7A, KIF2A, JUN, NCKAP1, ATP2B4,
PREX1, XRCC5, SPTAN1, MYO5A, PRRC2B, GGT7, ARPC1A, ZHX3, PNPLA6, DSC2, TSPOAP1, DIP2A, GPD2, GPBP1L1, CHD2, ANKRD11, PPP2R1B, SALL4, VIM, SORL1, PBRM1, CTSB, INTS1, HEATR5B, SREBF1,
PRIM1, KLHL31, PRKAR1B, POLA1, VAMP3, PXYLP1, ARHGAP11A-SCG5, RAP1GAP, CNTNAP1, KALRN, LRP6, ATG9A, NRXN1, TOPORS, TBCD, STIM2, BAZ1A, PSMD13, DOCK4, OAZ2, RUNX1T1, LCOR, TMUB2, PAFAH1B1, RYBP,
MGAT5, VWF, MTMR9, NEDD1, RTL8C, PPM1E, FHIP1B, ZC3H10, DERPC, SUPT6H, PTP4A1, MTREX, TUBB, UBE4B, PDK2, PPP6C, ATN1, PTPRA, CSDE1, SNX16, IRS1, RMND5A, LARP1, SLC40A1, GIGYF1,
TENM2, PFKM, ATP5MC1, SLFN14, ECPAS, GORAB, SUZ12, BRINP1, KIRREL3, THRB, PSMD5, ENSG00000275163, SPART, RP2, UBE2V2, CACNA2D1, SALL3, BCL9L, PIGT, SLC12A2, CAMKV, LTBP1, TRAP1, COPG1, SLC16A7,
CSNK1A1, INPPL1, FRMD4A, CCNT1, KCNMA1, ARID2, EHMT2, ARC, ATP11B, ELAPOR1, RTN1, ECE1, NEMP1, RBM25, RACK1, SRSF3, MRPS18B, UTP6, CCDC177, GAD2, CLASP1, CSNK1D, GPR3, ZNF326, DPYSL5,
FAT3, B4GALT7, MAP1B, DDB1, FEZ1, KDM4A, CCDC18, ZHX1, MKNK1, DHX38, RBM14, PTPRZ1, HNRNPD, BARX2, STMN2, MCMBP, KDM3A, ENSG00000259753, PPP4R4, ABHD4, ENSG00000248235, FAM120A, PCCB, RAB6A, CARS1,
LONRF2, ENSG00000273154, UBE3C, ZBTB20, ROBO1, INSIG2, DLG5, EPHX1, SBNO1, LTV1, MEX3B, ZBTB34, GDI1, RBM27-POU4F3, CCDC88A, TNRC6B, AMIGO2, HLTF, LCMT2, PTPN13, PCBP4, RAB9B, NAA25, FASTKD5, SLC25A11,
PDIA6, SKIC8, UTRN, POGZ, STK40, ABI2, TBL1XR1, MOCS2, MYBBP1A, BLTP1, CTNNAL1, ABI3BP, FKBP5, PRKG1, METTL3, TMEM129, STN1, ETV3, CACNA1H, CUX2, VPS13D, CAMK1D, PSKH1, SCCPDH, DCTPP1,
GALNT15, KMT2C, PLPPR5, HSP90AB1, FBXL16, ZMIZ1, RIOX2, AHCY, TBC1D4, MARCHF7, LOC128125822, KPNA4, CAMSAP1, VSTM2B, ARF4, AMER2, ENSG00000289517, JADE3, CYFIP1, RC3H1, BARD1, UBA3, MAGI2, CCAR1, RIF1,
PYCR3, UBR4, OCRL, TMED2, TUBE1, ARID5B, FASN, ICMT, PTAR1, PLXND1, GYS1, MINDY4, FXYD7, PGM5, TEF, ACTR5, YWHAZ, PTPN4, CIPC, TTC14, PDZD4, ZBTB44, SENP1, ARFGEF2, FOXK2,
GAB1, ATP6AP1, VPS13C, TOP2B, TOB2, RORB, CHIC2, TRPC4AP, KIAA2013, PPFIA1, NEXMIF, TBC1D17, ERBB2, TFG, PC, APEX1, FUBP1, EMX2, DYNC1LI2, AHI1, RTRAF, RFTN1, NNAT, CDKL2, SUPT7L,
SMG1, ATXN7, RAB7A, ANGEL2, UBE2N, ARIH1, KDM6B, DNMT1, TRIM38, PAIP2, NOS1AP, ASPHD1, DDHD2, RPS5, BICRAL, CDC40, FSTL4, MEF2D, NONO, RPL36A-HNRNPH2, H3C2, EIF2S3B, CNOT9, IRF2BPL, DCAF5,
KIF2C, EIF2B4, STX16, BSN, FES, AJUBA, SLC16A1, FRAS1, ZNF365, SEC62, USP9X, SRGAP3, ARHGEF12, SLC7A14, PHIP, PKM, DTX3L, HADH, SSH2, RIPOR2, PDE7B, PJA1, ANKRD52, ASH1L, DPP6,
TUG1, ENSG00000288683, DCK, GDI2, MICAL2, GAS2L1, DRP2, ADCY3, LTN1, RHBDF1, CLCN7, RPL7, ULK2, TCF12, PCYT1A, DAAM1, ALDH3A2, SYT5, HERC4, SCYL1, TBCK, AFG2A, ENSG00000273398, IRX2, COL3A1,
KIF5B, MAP4K4, COPS4, POLDIP3, SETD5, RGL1, YIPF6, TBCE, ATP6V0D1, PIP4K2A, SCRN1, ADRM1, UBA6, GTF2B, SOCS7, CHD7, COX5B, SYNRG, PRRC2C, FCHO2, UPF2, EMSY, KIF21A, EEA1, NGEF,
ESCO1, C21orf91, KCNJ2, TAOK1, ERP44, WDR46, TRAPPC2B, MPDZ, DNAJC6, PLXDC2, RELA, PAQR7, SUCLG1, HIF1AN, NRP1, NSMCE3, DMD, ASAP1, NCAPD2, TFR2, BAG4, QDPR, BICD1, SLC9A3, PET100,
STXBP3, SUSD4, PDIK1L, AGO4, PSEN1, OBI1, USP47, ARPP19, HMGCLL1, CWC15, PCDH7, CHERP, ZNF451, TUFM, ERG, PKD2, TRANK1, POMK, SP4, KPNA3, MAP3K1, OPTN, CRTAP, TMEM131, SLC7A8,
TAB2, NEK10, ZFC3H1, DBN1, MTHFD1L, MED1, EHBP1L1, HMGXB3, TRAPPC1, MSH6, BRD3, PITPNM2, PHF3, FBXO38, ARHGEF11, PFKFB3, RHBDD1, SCHIP1, RYR2, ARHGAP5, DDX3Y, MAP3K7, NDFIP2, AIMP2, DCAF8L2,
SULF2, PRICKLE1, CPEB3, KIAA1549, MAP7, MYH10, TSPAN5, ZNF512, FUT8, WSB1, UHMK1, LRP8, PCLO, IPO7, CMIP, RIMBP2, UNC5A, NUP205, FAM149B1, EIF4G2, JAM2, CEP63, CDCP1, FAM20A, TRPC5,
KCTD13, CGNL1, NRBP1, PROSER1, NFATC3, RPRD2, PAK1, PRKACB, CERS6, MFHAS1, GORASP2, ADAMTS4, ENSG00000267228, AGFG1, ENSG00000289027, PCYT2, NLN, HECW1, MAGI1, HACD3, SEMA6A, ITGA10, KRIT1, ZFAND5, GFRA1,
PKP4, RBM12, MAGED1, MPP2, NUP155, THUMPD2, GBF1, TBC1D31, GTF2H4, SREBF2, H1-2, MCU, SNX17, TOP1, MAPRE2, DIP2C, DISP3, GREB1L, SPATS2, WDR36, SCARB2, MEPCE, GTF3C3, GLYR1, DLX5,
TACC2, TMX4, VIRMA, CDH1, ANK2, GNAZ, FBXW2, HSF2, PCBP2, PPP2R5E, CDC42BPB, DCX, LRRC7, TMEM266, PCNP, ENSG00000266997, ZNF462, CCDC146, USP4, SENP5, YTHDF2, GNL1, PSMB5, FAM24B-CUZD1, ENSG00000284989,
KDM5A, PSMD6, TLE3, TNPO3, JOSD2, DUSP1, KMT2A, ENSG00000285505, MORF4L2, FZD4, CDH5, NLK, MPP1, IFT70A, GOLT1B, FNDC3A, GPS2, RIN2, AP2A1, HNRNPUL1, GRIN1, MCM3AP, MYO5B, VEZF1, SETD2,
ZNF106, LRP12, TLE5, DDX17, RPP14, PHF23, PPP1R3B, CASQ2, SCD, NEK9, ZC2HC1A, KDSR, KCNMB2

Targets supported by HITS-CLIP, PAR-CLIP (58):
- SLC38A2 (solute carrier family 38 member 2)
- LATS1 (large tumor suppressor kinase 1)
- FEM1C (fem-1 homolog C)
- GNG12 (G protein subunit gamma 12)
- KPNA1 (karyopherin subunit alpha 1)
- CSE1L (chromosome segregation 1 like)
- EIF2A (eukaryotic translation initiation factor 2A)
- RC3H2 (ring finger and CCCH-type domains 2)
- TRIM37 (tripartite motif containing 37)
- MAML2 (mastermind like transcriptional coactivator 2)
- QSER1 (glutamine and serine rich 1)
- ADIPOR2 (adiponectin receptor 2)
- SON (SON DNA and RNA binding protein)
- ABL2 (ABL proto-oncogene 2, non-receptor tyrosine kinase)
- HIF1A (hypoxia inducible factor 1 subunit alpha)
- PLXNA2 (plexin A2)
- SMAD2 (SMAD family member 2)
- GTF2A1 (general transcription factor IIA subunit 1)
- VANGL1 (VANGL planar cell polarity protein 1)
- RBM27 (RNA binding motif protein 27)
- CASK (calcium/calmodulin dependent serine protein kinase)
- STAU2 (staufen double-stranded RNA binding protein 2)
- CYP1B1 (cytochrome P450 family 1 subfamily B member 1)
- AFF4 (ALF transcription elongation factor 4)
- TMEM64 (transmembrane protein 64)
- SRRM2 (serine/arginine repetitive matrix 2)
- MDN1 (midasin AAA ATPase 1)
- TTC21B (tetratricopeptide repeat domain 21B)
- ZBTB37 (zinc finger and BTB domain containing 37)
- NSD1 (nuclear receptor binding SET domain protein 1)
- SYBU (syntabulin)
- TMEM107 (transmembrane protein 107)
- TNPO1 (transportin 1)
- DLC1 (DLC1 Rho GTPase activating protein)
- MED13 (mediator complex subunit 13)
- G3BP1 (G3BP stress granule assembly factor 1)
- NFE2L2 (NFE2 like bZIP transcription factor 2)
- CNBP (CCHC-type zinc finger nucleic acid binding protein)
- ARHGDIA (Rho GDP dissociation inhibitor alpha)
- HDAC3 (histone deacetylase 3)
- DDX5 (DEAD-box helicase 5)
- PLPPR1 (phospholipid phosphatase related 1)
- KMT2D (lysine methyltransferase 2D)
- TCF4 (transcription factor 4)
- TRIM33 (tripartite motif containing 33)
- FRMD6 (FERM domain containing 6)
- H1-4 (H1.4 linker histone, cluster member)
- RFT1 (RFT1 glycolipid translocator homolog)
- HYOU1 (hypoxia up-regulated 1)
- UBE2Q2 (ubiquitin conjugating enzyme E2 Q2)
- SOX4 (SRY-box transcription factor 4)
- MLEC (malectin)
- CTNNB1 (catenin beta 1)
- HDLBP (high density lipoprotein binding protein)
- PUM2 (pumilio RNA binding family member 2)
- KLHL15 (kelch like family member 15)
- PAK6 (p21 (RAC1) activated kinase 6)
- KIAA0232 (KIAA0232)

Targets supported by HITS-CLIP, qCLASH (14):
ZNF212, FLNA, TPR, DYNC1H1, DHX40, FAF1, BRAF, BUB1, SH3GLB1, TOP2A, AMOTL2, STK4, SYNE1, SF3B3

Targets supported by Luciferase Reporter Assay (3):
BIRC5, BMI1, CD276

Targets supported by Luciferase Reporter Assay, Western Blot, qPCR (1):
CASP2

Targets supported by PAR-CLIP (147):
AAGAB, ADAR, ADCY2, ADGRL2, AGO2, ARHGAP39, ARL5B, ATP6V0A2, ATXN7L3, B4GALT6, BMPR1A, BNC2, BRD1, BSG, C20orf96, CCN1, CCND1, CDK4, CEP131, CHAMP1, CHUK, CIRBP, CLCC1, CNN3, COL9A3,
CREB5, CSNK2A2, DARS1, DNAAF10, DNTTIP2, DPP9, DPYSL3, DZIP3, ELK4, FBXO28, FMR1, FNDC3B, FOXP2, FZD3, GJA1, GJC1, GOLM1, GPRIN1, H2AC13, H3C10, H3C14, HAPSTR1, HES1, HNRNPM, HOXA3,
HSPA1B, ICE1, IGF2BP2, ING3, IPO11, ITSN2, KDELR2, KIF1A, LRATD2, LRRC8A, LUC7L2, LYSMD3, MAT2A, MAZ, MCM6, MIDN, MIER3, MMD, MOB1A, MPV17, MT-CO1, MT-ND1, MT-ND4, MTCL1, MYNN,
NAA30, NCKIPSD, NKX2-3, NUDT13, PCNX1, PEX2, PHC3, PLCD3, POFUT3, POLR2A, PPP1R14C, PPP2R1A, PPP3R1, PSMB2, PSMC3IP, PSMG3, PTBP3, PTPRF, RAB11A, RAB14, RAB31, RBM12B, RBM20, RCC1, RFX7,
RMDN1, RND2, RNF185, RNPS1, RPUSD3, RTF1, SACS, SCGB3A2, SERINC5, SESN1, SESN2, SLC25A17, SLC25A3, SLC35A5, SLC7A4, SLF1, SMG5, SNRK, SNX12, STC2, STRN4, STX6, SYNM, TBC1D14, TCF3,
TCP1, TEAD2, TGFBR2, TMA16, TMEM181, TMEM245, TMPO, TNRC6A, TPBG, TPD52, TRIB3, TRIM71, UBE2D3, UBFD1, WAC, WDFY3, WDR26, ZNF12, ZNF284, ZNF367, ZNF827, ZYG11B

Targets supported by PAR-CLIP, qCLASH (2):
GTF3C4 NETO2

Targets supported by qCLASH (35):
- DLAT (dihydrolipoamide S-acetyltransferase)
- DDX20 (DEAD-box helicase 20)
- GNAI3 (G protein subunit alpha i3)
- DNAJC7 (DnaJ heat shock protein family (Hsp40) member C7)
- FTH1 (ferritin heavy chain 1)
- MTHFD1 (methylenetetrahydrofolate dehydrogenase, cyclohydrolase and formyltetrahydrofolate synthetase 1)
- MKI67 (marker of proliferation Ki-67)
- EPS15 (epidermal growth factor receptor pathway substrate 15)
- ZFP36L1 (ZFP36 like 1 zinc finger CCCH-type)
- FN1 (fibronectin 1)
- SF3B1 (splicing factor 3b subunit 1)
- DNAJC30 (DnaJ heat shock protein family (Hsp40) member C30)
- KHSRP (KH-type splicing regulatory protein)
- DVL2 (dishevelled segment polarity protein 2)
- SKP2 (S-phase kinase associated protein 2)
- TRUB1 (TruB pseudouridine synthase family member 1)
- EXOC8 (exocyst complex component 8)
- IRAK2 (interleukin 1 receptor associated kinase 2)
- WDR1 (WD repeat domain 1)
- RPL7L1 (ribosomal protein L7 like 1)
- NUCKS1 (nuclear casein kinase and cyclin dependent kinase substrate 1)
- EDEM1 (ER degradation enhancing alpha-mannosidase like protein 1)
- NDUFA11 (NADH:ubiquinone oxidoreductase subunit A11)
- SLC25A24 (solute carrier family 25 member 24)
- WDHD1 (WD repeat and HMG-box DNA binding protein 1)
- H2BC17 (H2B clustered histone 17)
- MATCAP2 (microtubule associated tyrosine carboxypeptidase 2)
- MICOS13 (mitochondrial contact site and cristae organizing system subunit 13)
- TBCC (tubulin folding cofactor C)
- ARHGAP42 (Rho GTPase activating protein 42)
- CHD1 (chromodomain helicase DNA binding protein 1)
- PAX8 (paired box 8)
- PSMD8 (proteasome 26S subunit, non-ATPase 8)
- TRIM44 (TRIM family member 44)
- TRAM1 (translocation associated membrane protein 1)
